Las1 complex
Drosophila melanogaster, Gene Ontology annotations

A four subunit complex, that comprises all the necessary RNA processing enzymes (endonuclease, polynucleotide kinase, and exonuclease) to mediate 'cistronic rRNA transcript ITS2 (internal transcribed spacer) cleavage' (GO:0000448).

Identifier: GO:0090730
Parent terms: is a endoribonuclease complex; is a protein kinase complex; is a exoribonuclease complex; part of cytosol
Aspect: cellular component
Evidence codes: IEA electronic annotation

Genes annotated directly (1):
- CG32075 (uncharacterized protein): part of, IEA
